inner ear development (GO:0048839)
Rattus norvegicus, miEAA, GO Annotations indirect mature

microRNAs (19):
rno-let-7d-5p rno-miR-376b-5p rno-miR-190a-5p rno-miR-222-3p rno-miR-320-3p rno-miR-30c-5p rno-miR-134-5p rno-miR-383-5p rno-miR-652-3p rno-miR-124-3p rno-miR-200a-3p rno-miR-221-3p rno-miR-34a-3p rno-miR-30a-5p rno-miR-1-3p rno-miR-10b-5p rno-miR-338-3p rno-miR-206-3p rno-miR-182
